LAMP3 (Homo sapiens): relations recorded in curated interaction databases

LAMP3 interacts with AAAS (BioGRID) [PMID 34079125]; ABCA3 (IntAct) [PMID 20863830]; ABCB1 (BioGRID) [PMID 34079125]; ABCC1 (BioGRID) [PMID 34079125]; ACBD3 (BioGRID) [PMID 34079125]; ACOT9 (IntAct/BioGRID) [PMID 28514442, 33961781]; ACSL3 (BioGRID) [PMID 34079125]; ADCY9 (BioGRID) [PMID 34079125]; ADD3 (BioGRID) [PMID 34079125]; AHCTF1 (BioGRID) [PMID 33961781]; AKAP10 (BioGRID) [PMID 34079125]; AKAP12 (BioGRID) [PMID 34079125]; ALDH3A2 (BioGRID) [PMID 34079125]; ANKLE2 (BioGRID) [PMID 34079125]; ANO6 (BioGRID) [PMID 34079125]; AP1B1 (BioGRID) [PMID 34079125]; AP2M1 (BioGRID) [PMID 34079125]; APBB1 (BioGRID) [PMID 34079125]; APPL2 (BioGRID) [PMID 34079125]; ARF1 (BioGRID) [PMID 34079125]; ARF6 (BioGRID) [PMID 34079125]; ARFGAP3 (BioGRID) [PMID 34079125]; ARFGEF1 (IntAct/BioGRID) [PMID 28514442, 33961781, 34079125]; ARFGEF2 (IntAct/BioGRID) [PMID 28514442, 33961781, 34079125]; ARFGEF3 (BioGRID) [PMID 34079125].
LAMP3 interacts with ARFIP1 (BioGRID) [PMID 34079125]; ARHGAP1 (BioGRID) [PMID 34079125]; ARL10 (IntAct/BioGRID) [PMID 28514442]; ARL13B (BioGRID) [PMID 34079125]; ARL3 (BioGRID) [PMID 34079125]; ARL6IP5 (BioGRID) [PMID 34079125]; ARL8A (IntAct/BioGRID) [PMID 28514442]; ARL8B (IntAct/BioGRID) [PMID 28514442]; ATG4C (BioGRID) [PMID 34079125]; ATL3 (IntAct/BioGRID) [PMID 28514442]; ATP11C (BioGRID) [PMID 34079125]; ATP13A1 (BioGRID) [PMID 34079125]; ATP13A3 (BioGRID) [PMID 34079125]; ATP1A1 (BioGRID) [PMID 34079125]; ATP2B1 (BioGRID) [PMID 34079125]; ATP2C1 (BioGRID) [PMID 34079125]; ATP6AP2 (BioGRID) [PMID 34079125]; ATP7A (IntAct/BioGRID) [PMID 28514442, 34079125]; ATP7B (BioGRID) [PMID 34079125]; ATP8A1 (BioGRID) [PMID 34079125]; AUP1 (BioGRID) [PMID 34079125]; BASP1 (BioGRID) [PMID 34079125]; BET1 (BioGRID) [PMID 34079125]; BLTP3A (BioGRID) [PMID 34079125]; BORCS6 (BioGRID) [PMID 34079125].
LAMP3 interacts with BSG (BioGRID) [PMID 34079125]; CAMK1D (IntAct/BioGRID) [PMID 28514442, 33961781]; CAMLG (BioGRID) [PMID 34079125]; CANT1 (BioGRID) [PMID 34079125]; CANX (BioGRID) [PMID 34079125]; CAV1 (BioGRID) [PMID 34079125]; CCDC47 (BioGRID) [PMID 34079125]; CD99 (BioGRID) [PMID 34079125]; CDC42EP1 (BioGRID) [PMID 34079125]; CDC45 (BioGRID) [PMID 33961781]; CDC6 (IntAct/BioGRID) [PMID 28514442]; CDCA3 (BioGRID) [PMID 34079125]; CDK16 (BioGRID) [PMID 34079125]; CDKAL1 (BioGRID) [PMID 34079125]; CEMIP2 (BioGRID) [PMID 34079125]; CHCHD3 (BioGRID) [PMID 34079125]; CHMP7 (BioGRID) [PMID 34079125]; CHPT1 (BioGRID) [PMID 34079125]; CISD2 (BioGRID) [PMID 34079125]; CKAP4 (BioGRID) [PMID 34079125]; CLCC1 (BioGRID) [PMID 34079125]; CLCN7 (BioGRID) [PMID 34079125]; CLDN1 (BioGRID) [PMID 34079125]; CLINT1 (BioGRID) [PMID 34079125]; CNP (BioGRID) [PMID 34079125].
LAMP3 interacts with COLEC12 (BioGRID) [PMID 34079125]; COMMD2 (IntAct/BioGRID) [PMID 28514442, 33961781]; COMMD3 (IntAct/BioGRID) [PMID 28514442, 33961781]; CPD (BioGRID) [PMID 34079125]; CSNK1G3 (BioGRID) [PMID 34079125]; CTDSP1 (BioGRID) [PMID 34079125]; CTNND1 (BioGRID) [PMID 34079125]; CXADR (BioGRID) [PMID 34079125]; DARS2 (IntAct/BioGRID) [PMID 28514442, 33961781]; DDRGK1 (BioGRID) [PMID 34079125]; DENND4C (BioGRID) [PMID 34079125]; DENND6A (BioGRID) [PMID 34079125]; DEPDC1B (BioGRID) [PMID 34079125]; DHCR7 (BioGRID) [PMID 34079125]; DHRS7 (BioGRID) [PMID 34079125]; DHRS7B (BioGRID) [PMID 33961781]; DHX30 (BioGRID) [PMID 34079125]; DLG1 (BioGRID) [PMID 34079125]; DOLPP1 (BioGRID) [PMID 34079125]; DOP1B (IntAct/BioGRID) [PMID 28514442, 33961781]; DSG2 (BioGRID) [PMID 34079125]; DSTYK (IntAct/BioGRID) [PMID 28514442, 33961781]; EBAG9 (BioGRID) [PMID 34079125]; ECE1 (BioGRID) [PMID 34079125]; EEA1 (BioGRID) [PMID 34079125].
LAMP3 interacts with EFNB1 (BioGRID) [PMID 34079125]; EFNB2 (BioGRID) [PMID 34079125]; EFR3A (BioGRID) [PMID 34079125]; EFR3B (BioGRID) [PMID 34079125]; ELOVL2 (BioGRID) [PMID 34079125]; EMD (BioGRID) [PMID 34079125]; EPB41L5 (BioGRID) [PMID 34079125]; EPHA2 (BioGRID) [PMID 34079125]; EPN1 (BioGRID) [PMID 34079125]; ESYT1 (BioGRID) [PMID 34079125]; EXOC3 (BioGRID) [PMID 34079125]; FAF2 (BioGRID) [PMID 34079125]; FAM131B (BioGRID) [PMID 34079125]; FAM135A (BioGRID) [PMID 34079125]; FAM83B (BioGRID) [PMID 34079125]; FANCI (BioGRID) [PMID 33961781]; FASTKD1 (IntAct/BioGRID) [PMID 28514442, 33961781]; FASTKD3 (IntAct/BioGRID) [PMID 28514442, 33961781]; FBXL12 (BioGRID) [PMID 33961781]; FBXO6 (BioGRID) [PMID 32409323]; FCHO2 (BioGRID) [PMID 34079125]; FERMT2 (BioGRID) [PMID 34079125]; FKBP8 (BioGRID) [PMID 34079125]; FLOT2 (IntAct/BioGRID) [PMID 24809731, 34079125]; FLVCR1 (BioGRID) [PMID 34079125].
LAMP3 interacts with FMN2 (BioGRID) [PMID 34079125]; FMNL2 (BioGRID) [PMID 34079125]; FNDC3A (BioGRID) [PMID 34079125]; GALNT12 (IntAct/BioGRID) [PMID 28514442, 33961781]; GALNT4 (IntAct/BioGRID) [PMID 28514442, 33961781]; GCC2 (BioGRID) [PMID 34079125]; GJA1 (BioGRID) [PMID 34079125]; GLS (IntAct/BioGRID) [PMID 28514442]; GOLGA3 (BioGRID) [PMID 34079125]; GOLGA4 (BioGRID) [PMID 34079125]; GOLGA5 (BioGRID) [PMID 34079125]; GOLGB1 (BioGRID) [PMID 34079125]; GOPC (BioGRID) [PMID 34079125]; GORASP2 (BioGRID) [PMID 34079125]; GPAT3 (BioGRID) [PMID 34079125]; GPN3 (BioGRID) [PMID 33961781]; GPR107 (BioGRID) [PMID 33961781]; GPR155 (BioGRID) [PMID 34079125]; GPR89A (BioGRID) [PMID 34079125]; GPR89B (BioGRID) [PMID 34079125]; GPRC5A (BioGRID) [PMID 34079125]; GPRC5C (BioGRID) [PMID 34079125]; GPRIN3 (BioGRID) [PMID 34079125]; GRINA (BioGRID) [PMID 34079125]; HARS2 (IntAct/BioGRID) [PMID 28514442, 33961781].
LAMP3 interacts with HBS1L (IntAct/BioGRID) [PMID 28514442, 33961781]; HEATR1 (IntAct/BioGRID) [PMID 28514442, 33961781]; HLA-A (BioGRID) [PMID 34079125]; HMOX2 (BioGRID) [PMID 34079125]; HSD17B12 (BioGRID) [PMID 34079125]; HSPA12A (IntAct/BioGRID) [PMID 28514442, 33961781]; HUS1 (IntAct/BioGRID) [PMID 28514442, 33961781]; IGF2R (BioGRID) [PMID 34079125]; INPP5F (BioGRID) [PMID 34079125]; INTS4 (BioGRID) [PMID 33961781]; INTS5 (IntAct/BioGRID) [PMID 28514442, 33961781]; INTS8 (IntAct/BioGRID) [PMID 28514442, 33961781]; IRS4 (BioGRID) [PMID 34079125]; ITGA2 (BioGRID) [PMID 34079125]; ITGB1 (BioGRID) [PMID 34079125]; ITPR2 (BioGRID) [PMID 34079125]; ITPR3 (BioGRID) [PMID 34079125]; JAK1 (IntAct/BioGRID) [PMID 28514442, 33961781]; JPH1 (BioGRID) [PMID 34079125]; KCNB2 (BioGRID) [PMID 34079125]; KCNQ5 (BioGRID) [PMID 34079125]; KIDINS220 (BioGRID) [PMID 34079125]; KIF16B (BioGRID) [PMID 34079125]; KIF1A (BioGRID) [PMID 34079125]; KNTC1 (IntAct/BioGRID) [PMID 28514442, 33961781].
LAMP3 interacts with KRIT1 (BioGRID) [PMID 34079125]; KTN1 (BioGRID) [PMID 34079125]; LAMTOR1 (BioGRID) [PMID 34079125]; LEMD3 (BioGRID) [PMID 34079125]; LLGL1 (BioGRID) [PMID 34079125]; LMAN1 (BioGRID) [PMID 34079125]; LMF2 (BioGRID) [PMID 34079125]; LMNB1 (BioGRID) [PMID 34079125]; LNPEP (BioGRID) [PMID 34079125]; LRBA (BioGRID) [PMID 34079125]; LRP2 (BioGRID) [PMID 34079125]; LRP4 (BioGRID) [PMID 34079125]; LRP8 (BioGRID) [PMID 34079125]; LRRC59 (BioGRID) [PMID 34079125]; LSR (BioGRID) [PMID 34079125]; LTN1 (IntAct/BioGRID) [PMID 28514442, 33961781]; LYN (BioGRID) [PMID 34079125]; MACO1 (BioGRID) [PMID 34079125]; MAD2L2 (IntAct/BioGRID) [PMID 28514442, 33961781]; MAP2K7 (IntAct/BioGRID) [PMID 28514442, 33961781]; MAPK8 (IntAct/BioGRID) [PMID 28514442, 33961781]; MARCHF5 (IntAct/BioGRID) [PMID 28514442, 33961781]; MARCKS (BioGRID) [PMID 34079125]; MARCKSL1 (BioGRID) [PMID 34079125]; MARK2 (BioGRID) [PMID 34079125].
LAMP3 interacts with MARK3 (BioGRID) [PMID 34079125]; MARVELD2 (BioGRID) [PMID 34079125]; MBOAT7 (BioGRID) [PMID 34079125]; MCAM (BioGRID) [PMID 34079125]; MDN1 (BioGRID) [PMID 34079125]; METTL13 (BioGRID) [PMID 33961781]; METTL15 (IntAct/BioGRID) [PMID 28514442, 33961781]; MFSD8 (BioGRID) [PMID 34079125]; MOSPD2 (BioGRID) [PMID 34079125]; MTPAP (BioGRID) [PMID 33961781]; MYADM (IntAct/BioGRID) [PMID 28514442, 33961781]; MYO5A (BioGRID) [PMID 34079125]; NARS2 (IntAct/BioGRID) [PMID 28514442, 33961781]; NBEA (BioGRID) [PMID 34079125]; NCAPG2 (BioGRID) [PMID 33961781]; NCOA7 (BioGRID) [PMID 34079125]; NDC1 (BioGRID) [PMID 34079125]; NECTIN2 (BioGRID) [PMID 34079125]; NEK4 (IntAct/BioGRID) [PMID 28514442, 33961781]; NEK6 (IntAct/BioGRID) [PMID 28514442, 33961781]; NEK7 (IntAct/BioGRID) [PMID 28514442, 33961781]; NISCH (IntAct/BioGRID) [PMID 23386062, 34079125]; NOCT (BioGRID) [PMID 33961781]; NOTCH2 (BioGRID) [PMID 34079125]; NSDHL (BioGRID) [PMID 34079125].
LAMP3 interacts with NUBPL (BioGRID) [PMID 33961781]; NUMB (BioGRID) [PMID 34079125]; NUMBL (BioGRID) [PMID 34079125]; OCLN (BioGRID) [PMID 34079125]; OCRL (BioGRID) [PMID 34079125]; OSBPL11 (BioGRID) [PMID 34079125]; OSBPL9 (BioGRID) [PMID 34079125]; PAK4 (BioGRID) [PMID 34079125]; PCCA (IntAct/BioGRID) [PMID 28514442, 33961781]; PCDH7 (BioGRID) [PMID 34079125]; PDK1 (BioGRID) [PMID 28514442, 33961781]; PDS5A (IntAct/BioGRID) [PMID 28514442, 33961781]; PDXDC1 (BioGRID) [PMID 34079125]; PDZD8 (BioGRID) [PMID 34079125]; PGRMC1 (BioGRID) [PMID 34079125]; PGRMC2 (BioGRID) [PMID 34079125]; PICALM (BioGRID) [PMID 34079125]; PIKFYVE (BioGRID) [PMID 34079125]; PKP2 (BioGRID) [PMID 34079125]; PLD1 (BioGRID) [PMID 34079125]; PLEKHM3 (BioGRID) [PMID 34079125]; PLPP1 (BioGRID) [PMID 34079125]; PLPP3 (BioGRID) [PMID 34079125]; PLXNB2 (BioGRID) [PMID 34079125]; PPFIBP1 (BioGRID) [PMID 34079125].
LAMP3 interacts with PPP1CC (BioGRID) [PMID 34079125]; PRAF2 (BioGRID) [PMID 34079125]; PRKCQ (BioGRID) [PMID 34079125]; PRRT4 (BioGRID) [PMID 34079125]; PRSS8 (BioGRID) [PMID 33961781]; PSD3 (BioGRID) [PMID 34079125]; PTDSS1 (BioGRID) [PMID 34079125]; PTPN1 (BioGRID) [PMID 34079125]; PTPRG (BioGRID) [PMID 34079125]; RAB10 (BioGRID) [PMID 34079125]; RAB11A (BioGRID) [PMID 34079125]; RAB11FIP1 (BioGRID) [PMID 34079125]; RAB11FIP2 (BioGRID) [PMID 34079125]; RAB11FIP5 (BioGRID) [PMID 34079125]; RAB13 (BioGRID) [PMID 34079125]; RAB14 (IntAct/BioGRID) [PMID 23386062, 34079125]; RAB1A (BioGRID) [PMID 34079125]; RAB1B (BioGRID) [PMID 34079125]; RAB22A (BioGRID) [PMID 34079125]; RAB23 (BioGRID) [PMID 34079125]; RAB2A (BioGRID) [PMID 34079125]; RAB38 (BioGRID) [PMID 33961781]; RAB39B (IntAct/BioGRID) [PMID 28514442, 33961781]; RAB3B (IntAct/BioGRID) [PMID 28514442, 34079125]; RAB6A (BioGRID) [PMID 34079125].
LAMP3 interacts with RAB7A (BioGRID) [PMID 34079125]; RAB9A (IntAct/BioGRID) [PMID 23386062, 34079125]; RABGAP1L (BioGRID) [PMID 34079125]; RABGGTA (IntAct/BioGRID) [PMID 28514442, 33961781]; RABL3 (BioGRID) [PMID 34079125]; RALGAPA1 (BioGRID) [PMID 34079125]; RALGAPA2 (BioGRID) [PMID 34079125]; RALGAPB (BioGRID) [PMID 34079125]; RAP2A (BioGRID) [PMID 34079125]; REEP5 (BioGRID) [PMID 34079125]; RELCH (BioGRID) [PMID 34079125]; RELL1 (BioGRID) [PMID 34079125]; RER1 (BioGRID) [PMID 34079125]; RHOBTB3 (BioGRID) [PMID 33961781]; RIF1 (IntAct/BioGRID) [PMID 28514442]; RNF213 (IntAct/BioGRID) [PMID 28514442, 33961781]; ROCK1 (BioGRID) [PMID 34079125]; ROCK2 (BioGRID) [PMID 34079125]; ROR2 (BioGRID) [PMID 34079125]; RPN1 (BioGRID) [PMID 34079125]; RPS6KA4 (BioGRID) [PMID 33961781]; RPS6KA5 (BioGRID) [PMID 33961781]; RPS6KC1 (BioGRID) [PMID 34079125]; RRAGC (BioGRID) [PMID 34079125]; RTCA (BioGRID) [PMID 33961781].
LAMP3 interacts with RUFY3 (BioGRID) [PMID 34079125]; SCAMP1 (BioGRID) [PMID 34079125]; SCAMP2 (BioGRID) [PMID 34079125]; SCAMP3 (BioGRID) [PMID 34079125]; SCARB1 (BioGRID) [PMID 34079125]; SCFD1 (BioGRID) [PMID 34079125]; SCYL2 (BioGRID) [PMID 34079125]; SEC14L1 (IntAct/BioGRID) [PMID 28514442, 33961781]; SEC16A (BioGRID) [PMID 34079125]; SEC22B (BioGRID) [PMID 34079125]; SEC23IP (BioGRID) [PMID 34079125]; SEC24A (BioGRID) [PMID 34079125]; SEC24B (BioGRID) [PMID 34079125]; SEL1L3 (IntAct/BioGRID) [PMID 28514442, 33961781]; SEPTIN7 (BioGRID) [PMID 34079125]; SFT2D3 (BioGRID) [PMID 34079125]; SFXN2 (BioGRID) [PMID 33961781]; SFXN3 (BioGRID) [PMID 33961781]; SGPP1 (IntAct/BioGRID) [PMID 28514442, 33961781]; SGTB (IntAct/BioGRID) [PMID 21988832]; SHB (BioGRID) [PMID 34079125]; SLC11A2 (BioGRID) [PMID 34079125]; SLC12A2 (BioGRID) [PMID 34079125]; SLC12A4 (BioGRID) [PMID 34079125]; SLC19A1 (BioGRID) [PMID 34079125].
LAMP3 interacts with SLC1A3 (BioGRID) [PMID 34079125]; SLC1A5 (BioGRID) [PMID 34079125]; SLC20A1 (BioGRID) [PMID 34079125]; SLC20A2 (BioGRID) [PMID 34079125]; SLC22A18 (IntAct/BioGRID) [PMID 28514442]; SLC22A5 (BioGRID) [PMID 34079125]; SLC25A10 (BioGRID) [PMID 34079125]; SLC25A14 (IntAct/BioGRID) [PMID 28514442, 33961781]; SLC26A11 (BioGRID) [PMID 34079125]; SLC26A6 (BioGRID) [PMID 34079125]; SLC29A1 (BioGRID) [PMID 34079125]; SLC2A1 (BioGRID) [PMID 34079125]; SLC30A1 (BioGRID) [PMID 34079125]; SLC30A3 (BioGRID) [PMID 34079125]; SLC30A4 (BioGRID) [PMID 34079125]; SLC30A5 (BioGRID) [PMID 34079125]; SLC30A6 (BioGRID) [PMID 34079125]; SLC30A7 (BioGRID) [PMID 34079125]; SLC30A9 (BioGRID) [PMID 34079125]; SLC33A1 (BioGRID) [PMID 34079125]; SLC35F2 (BioGRID) [PMID 34079125]; SLC38A1 (BioGRID) [PMID 34079125]; SLC38A2 (BioGRID) [PMID 34079125]; SLC38A9 (BioGRID) [PMID 34079125]; SLC39A10 (BioGRID) [PMID 34079125].
LAMP3 interacts with SLC39A14 (BioGRID) [PMID 34079125]; SLC39A6 (BioGRID) [PMID 34079125]; SLC3A2 (BioGRID) [PMID 34079125]; SLC4A7 (BioGRID) [PMID 34079125]; SLC5A3 (BioGRID) [PMID 34079125]; SLC6A15 (BioGRID) [PMID 34079125]; SLC6A6 (BioGRID) [PMID 34079125]; SLC6A8 (BioGRID) [PMID 34079125]; SLC7A1 (BioGRID) [PMID 34079125]; SLC7A2 (BioGRID) [PMID 34079125]; SLC7A5 (BioGRID) [PMID 34079125]; SLC9A1 (BioGRID) [PMID 34079125]; SLCO4A1 (BioGRID) [PMID 34079125]; SLFN5 (BioGRID) [PMID 33961781]; SMAP2 (BioGRID) [PMID 34079125]; SMCR8 (BioGRID) [PMID 34079125]; SMPD4 (BioGRID) [PMID 34079125]; SNAP23 (BioGRID) [PMID 34079125]; SNAP29 (BioGRID) [PMID 34079125]; SNAP47 (BioGRID) [PMID 34079125]; SNAPIN (BioGRID) [PMID 34079125]; SNX1 (BioGRID) [PMID 34079125]; SNX12 (BioGRID) [PMID 34079125]; SNX2 (BioGRID) [PMID 34079125]; SNX29 (BioGRID) [PMID 34079125].
LAMP3 interacts with SNX3 (BioGRID) [PMID 34079125]; SNX5 (BioGRID) [PMID 34079125]; SNX6 (BioGRID) [PMID 34079125]; SOAT1 (BioGRID) [PMID 34079125]; SPCS2 (BioGRID) [PMID 34079125]; SPECC1 (BioGRID) [PMID 34079125]; SPRY4 (BioGRID) [PMID 34079125]; SPTBN1 (BioGRID) [PMID 34079125]; SPTBN2 (BioGRID) [PMID 34079125]; SRC (BioGRID) [PMID 34079125]; SRPRA (BioGRID) [PMID 34079125]; STAM (BioGRID) [PMID 34079125]; STARD3 (BioGRID) [PMID 34079125]; STBD1 (BioGRID) [PMID 34079125]; STEAP2 (BioGRID) [PMID 34079125]; STEAP3 (BioGRID) [PMID 34079125]; STIM1 (BioGRID) [PMID 34079125]; STK11IP (BioGRID) [PMID 34079125]; STT3B (BioGRID) [PMID 34079125]; STX10 (BioGRID) [PMID 34079125]; STX12 (BioGRID) [PMID 34079125]; STX5 (BioGRID) [PMID 34079125]; STX6 (BioGRID) [PMID 34079125]; STX7 (BioGRID) [PMID 34079125]; STX8 (BioGRID) [PMID 34079125].
LAMP3 interacts with SUN1 (BioGRID) [PMID 34079125]; SYAP1 (BioGRID) [PMID 34079125]; SYNE1 (BioGRID) [PMID 34079125]; SYNE2 (BioGRID) [PMID 34079125]; TAMM41 (IntAct/BioGRID) [PMID 28514442, 33961781]; TBC1D10B (BioGRID) [PMID 34079125]; TBC1D12 (BioGRID) [PMID 34079125]; TBC1D22B (BioGRID) [PMID 34079125]; TBC1D8 (BioGRID) [PMID 34079125]; TBC1D9 (BioGRID) [PMID 34079125]; TBRG4 (IntAct/BioGRID) [PMID 28514442, 33961781]; TFRC (BioGRID) [PMID 34079125]; TJAP1 (BioGRID) [PMID 34079125]; TMCO1 (BioGRID) [PMID 34079125]; TMEM106B (BioGRID) [PMID 34079125]; TMEM109 (BioGRID) [PMID 34079125]; TMEM192 (BioGRID) [PMID 34079125]; TMEM199 (BioGRID) [PMID 34079125]; TMEM222 (BioGRID) [PMID 34079125]; TMEM230 (BioGRID) [PMID 34079125]; TMEM38B (BioGRID) [PMID 34079125]; TMEM51 (BioGRID) [PMID 34079125]; TMEM87A (BioGRID) [PMID 34079125]; TMEM97 (BioGRID) [PMID 34079125]; TMPO (BioGRID) [PMID 34079125].
LAMP3 interacts with TMX1 (BioGRID) [PMID 34079125]; TOR1AIP1 (BioGRID) [PMID 34079125]; TOR1AIP2 (BioGRID) [PMID 34079125]; TPD52L2 (BioGRID) [PMID 34079125]; TRAPPC8 (BioGRID) [PMID 34079125]; TRIM13 (BioGRID) [PMID 34079125]; TRIP11 (BioGRID) [PMID 34079125]; TRMT2A (BioGRID) [PMID 33961781]; TRPM4 (BioGRID) [PMID 34079125]; TRPM7 (BioGRID) [PMID 34079125]; TSC1 (BioGRID) [PMID 34079125]; TSC2 (BioGRID) [PMID 34079125]; TTC28 (BioGRID) [PMID 33961781]; TUBA1A (BioGRID) [PMID 33961781]; TUBB2A (IntAct/BioGRID) [PMID 28514442]; TUBB2B (IntAct/BioGRID) [PMID 28514442]; TUBB3 (IntAct/BioGRID) [PMID 28514442, 33961781]; TULP3 (BioGRID) [PMID 34079125]; UBE2J1 (BioGRID) [PMID 34079125]; UBIAD1 (BioGRID) [PMID 34079125]; UBXN4 (BioGRID) [PMID 34079125]; UCKL1 (IntAct/BioGRID) [PMID 28514442, 33961781]; UGDH (IntAct/BioGRID) [PMID 28514442, 33961781]; UPF3B (BioGRID) [PMID 34079125]; USP32 (BioGRID) [PMID 34079125].
LAMP3 interacts with UTP15 (IntAct/BioGRID) [PMID 28514442]; VAMP2 (BioGRID) [PMID 34079125]; VAMP3 (BioGRID) [PMID 34079125]; VAMP4 (BioGRID) [PMID 34079125]; VAMP7 (BioGRID) [PMID 34079125]; VAMP8 (BioGRID) [PMID 34079125]; VANGL1 (BioGRID) [PMID 34079125]; VANGL2 (BioGRID) [PMID 34079125]; VAPA (BioGRID) [PMID 34079125]; VAPB (BioGRID) [PMID 34079125]; VAT1 (BioGRID) [PMID 34079125]; VEZT (BioGRID) [PMID 34079125]; VKORC1L1 (BioGRID) [PMID 34079125]; VMP1 (BioGRID) [PMID 34079125]; VPS13C (BioGRID) [PMID 34079125]; VPS33A (BioGRID) [PMID 34079125]; VPS45 (BioGRID) [PMID 34079125]; VPS51 (BioGRID) [PMID 34079125]; VPS53 (BioGRID) [PMID 34079125]; VRK2 (BioGRID) [PMID 34079125]; VTI1A (BioGRID) [PMID 34079125]; VTI1B (BioGRID) [PMID 34079125]; WASHC2C (BioGRID) [PMID 34079125]; WASHC4 (BioGRID) [PMID 34079125]; WDR41 (BioGRID) [PMID 34079125].
LAMP3 interacts with WDR6 (BioGRID) [PMID 34079125]; WLS (BioGRID) [PMID 34079125]; WWOX (BioGRID) [PMID 34079125]; XPR1 (BioGRID) [PMID 34079125]; XRCC3 (IntAct/BioGRID) [PMID 28514442, 33961781]; YES1 (BioGRID) [PMID 34079125]; YIF1A (BioGRID) [PMID 34079125]; YKT6 (BioGRID) [PMID 34079125]; ZC3HAV1 (BioGRID) [PMID 34079125]; ZDHHC2 (BioGRID) [PMID 34079125]; ZDHHC20 (BioGRID) [PMID 34079125]; ZFYVE16 (BioGRID) [PMID 34079125]; ZFYVE9 (BioGRID) [PMID 34079125]; ZRANB3 (IntAct/BioGRID) [PMID 28514442, 33961781].